Congenital dyserythropoietic anemia
Homo sapiens, Enrichr library Rare Diseases GeneRIF ARCHS4 Predictions

Set type: genes associated with a disease
Resource: https://www.ncbi.nlm.nih.gov/gene/about-generif

Genes (200):
AARS1 ABCB10 ABCB10P4 ABCB6 ABCC2 ABCC4 ACSM3 AHSG AHSP ALAD ALB ALDH1A2 AMBP ANK1 APOB APOH ARHGAP11A ASGR1 ASGR2 ASPM ATAD2 BCL2L1 BLVRB BMP2K BUB1
BUB1B BX004987.1 C5 CA1 CCNA2 CCNB1 CCNB2 CCNF CDC27 CDC45 CDCA2 CDCA8 CEP152 CEP85 CKAP2L CKAP5 CNOT1 CPED1 CPOX CR1L CTC-756D1.1 CTCFL DARS2 DDI2 DMTN
DNAJC9 E2F2 ECT2 EIF2AK1 EPB42 EPOR EPRS1 ERFE ERMAP EXO1 F2 FADS1 FAM117A FAM178B FANCI FECH FGL1 FHDC1 GABRE GAGE1 GARS1 GART GATA1 GFI1B GMPR
GTPBP2 GYPA GYPC GYPE HBBP1 HBD HBG1 HBG2 HBM HBQ1 HEATR1 HEMGN HJURP HK1 HMBS HMGB2 IARS1 IFIT1B IGFBP1 ITIH2 ITIH3 KCNH2 KEL KIF11 KIF14
KIF20A KIF2C KIF4A KIFC1 KLF1 KMT5A LARP4 LRPPRC LRRC59 LYL1 MIMS2 MINPP1 MKI67 MPP1 MTFR1 NATD1 NCAPD2 NCAPG NCAPG2 NFE2 NUDT4 NUDT4B NUDT4P2 NUP153 NUP214
NUSAP1 OR2W3 OR51B5 ORC1 OSBP2 PAH PAQR9 PCYT2 PDIA6 PIM1 PKLR PLK1 PLK4 PRAME PRC1 PROC PYCR1 RAB3IL1 RACGAP1 RANBP10 RBM38 RCL1 RFESD RHAG RHCE
RIPOR3 RPL23AP47 RPN2 RUMY2 RUMY3 RUMY4 SACK1D SERPIND1 SERPINF2 SHCBP1 SLC1A5 SLC25A37 SLC25A39 SLC38A5 SLC39A14 SLC43A1 SLC6A9 SMC4 SMIM1 SPAG5 SPTA1 SPTB SRPK1 SSX1 STAU1
STIL STRADB TAL1 TESC TF TFDP1 TFR2 TFRC TICRR TLCD4 TMCC2 TOP2A TPX2 TRIB3 TRIM10 TSPO2 UBAC1 UBR4 UGGT1 UGT2B10 UROD XK XPO7 XPOT YARS1
